Organism: Homo sapiens
Source: DisGeNET, curated associations
Class: Sign or Symptom

Associated genes (4):
- ABAT (4-aminobutyrate aminotransferase): score 0.40; CTD; 1 papers
- IL1B (interleukin 1 beta): score 0.31; CTD; 1 papers
- ATG5 (autophagy related 5): score 0.30; CTD; 1 papers
- ATG7 (autophagy related 7): score 0.30; CTD; 1 papers

Disease: Lethargy
UMLS: C0023380
